Organism: Homo sapiens
Source: Enrichr library Orphanet Augmented 2021
Set type: genes associated with a disease
Resource: http://www.orphadata.org/

Genes (101):
ABCC13 ADGRE2 ADGRE3 AHSP ALAS2 APOBEC3A ARL11 BEND2 BPI C11orf21 C16orf54 C3orf62 C3orf86P C5AR2 CA1 CCR4 CD226 CEACAM3 CEACAM4 CEACAM8 CFP CLC CLEC12A CLEC1B CLEC4E
CMTM2 CNR2 CR1 CSF3R CXCR1 CXCR2 DEFA1 DEFA1B DEFA3 DEFA4 DPEP2 EPB42 FCAR FCGR3B FCN1 FFAR2 FPR1 FPR2 GATA1 GFI1B GP9 GYPA GYPB HBA1 HBA2
HBB HBD HBG1 HBG2 HBM HEMGN IFIT1B IGSF6 KCNJ15 KLF1 KLRD1 LILRA1 LILRA2 LILRA5 LILRA6 LRRC25 LST1 LY6G6F LYL1 MEFV MPIG6B MS4A3 MYO1F NFE2 NIBAN3
NLRP12 OR2W3 PADI4 PEAK3 PF4 PPBP PRAM1 RASGRP4 RHD S100A12 SCIMP SIGLEC10 SLA2 SLC11A1 SLC24A4 SLC25A37 SLC26A8 SLC4A1 SLFN14 SPN SPTA1 TAL1 TREML2 TRIM58 TSPAN16
TUBB1

Gene set: Hereditary cryohydrocytosis with normal stomatin ORPHA:398088
